Compound: PD229506
Species: Homo sapiens
Database: Probes & Drugs

Targets (4):
- FTL (ferritin light chain): biochemical pActivity 4.3
- MAPT (microtubule associated protein tau): biochemical pActivity 4.95
- POLB (DNA polymerase beta): biochemical pActivity 4.05
- TP53 (tumor protein p53): biochemical pActivity 4.95
